Organism: Macaca mulatta
Source: Gene Ontology annotations
Aspect: molecular function
Evidence codes: IBA biological aspect of ancestor; IEA electronic annotation

Genes annotated directly (1):
- QPRT (quinolinate phosphoribosyltransferase): enables, IBA; IEA

GO term: nicotinate-nucleotide diphosphorylase (carboxylating) activity
Catalysis of the reaction: CO2 + diphosphate + nicotinate D-ribonucleotide = 5-phospho-alpha-D-ribose 1-diphosphate + 2 H+ + quinolinate.
Identifier: GO:0004514
Synonyms: nicotinate-nucleotide pyrophosphorylase (carboxylating) activity
Parent terms: is a pentosyltransferase activity
